PMC2924816__F1
Homo sapiens, Harmonizome dataset PFOCR Pathway Figure Associations 2023

Quantification of Beta-Catenin Signaling Components in Colon Cancer Cell Lines, Tissue Sections, and Microdissected Tumor Cells using Reaction Monitoring Mass Spectrometry (Pathway Figure Optical Character Recognition, )

Study: PMC2924816
Link: https://pfocr.wikipathways.org/figures/PMC2924816__F1.html
Set type: pathway

Genes (11):
- APC (APC regulator of Wnt signaling pathway)
- AXIN1 (axin 1)
- AXIN2 (axin 2)
- CAT (catalase)
- CD44 (CD44 molecule (IN blood group))
- CDH1 (cadherin 1)
- CSNK2A1 (casein kinase 2 alpha 1)
- CSNK2A2 (casein kinase 2 alpha 2)
- GSK3B (glycogen synthase kinase 3 beta)
- MMP7 (matrix metallopeptidase 7)
- TCF7 (transcription factor 7)
